# Hirschsprung disease

Organism: Homo sapiens
Source: PanelApp Australia gene panels (green: diagnostic grade; amber: borderline; red: low evidence)

This panel was developed and is maintained by VCGS.

Genes on the panel (16):
- EMB (embigin): red, (monoallelic; Hirschsprung disease -  MONDO:0018309, EMB-related)
- RET (ret proto-oncogene): green, (monoallelic; Multiple endocrine neoplasia IIA, MIM# 171400; Hirschsprung disease) PMID:34267336
- SOX10 (SRY-box transcription factor 10): green, (unknown)
- PHOX2B (paired like homeobox 2B): green, (unknown)
- EDN3 (endothelin 3): green, (biallelic; Central hypoventilation syndrome, congenital, MIM# 209880; Waardenburg syndrome, type 4B, MIM# 613265) PMID:8630502 PMID:11303518
- EDNRB (endothelin receptor type B): green, (unknown)
- KIF26A (kinesin family member 26A): green, (biallelic; Cortical dysplasia, complex, with other brain malformations 11, MIM# 620156) PMID:36564622
- KIFBP (kinesin family binding protein): green, (unknown)
- ERBB3 (erb-b2 receptor tyrosine kinase 3): green, (biallelic; Visceral neuropathy, familial, 1, autosomal recessive, MIM# 243180; Complex neurocristinopathy) PMID:33497358 PMID:33720042
- SMO (smoothened, frizzled class receptor): green, (biallelic; Microcephaly, congenital heart disease, polydactyly, aganglionosis; Pallister-Hall-like syndrome	, MIM#241800) PMID:32413283
- PMEL (premelanosome protein): red, (biallelic; Cculocutaneous albinism, PMEL-related MONDO:0018910) PMID:36166100
- ZEB2 (zinc finger E-box binding homeobox 2): green, (monoallelic; Mowat-Wilson syndrome, MIM# 235730; MONDO:0009341) PMID:29300384
- L1CAM (L1 cell adhesion molecule): green, (unknown)
- ERBB2 (erb-b2 receptor tyrosine kinase 2): red, (biallelic; Visceral neuropathy, familial, 2, autosomal recessive, MIM # 619465, Complex neurocristinopathy) PMID:33497358
- ECE1 (endothelin converting enzyme 1): red, (monoallelic; Hirschsprung disease, cardiac defects, and autonomic dysfunction, OMIM # 613870) PMID:9449665
- MBTPS2 (membrane bound transcription factor peptidase, site 2): green, (x-linked; IFAP syndrome with or without BRESHECK syndrome MONDO:0100213)

Parent terms: is a Gastroenterological disorders
